EN2 (engrailed homeobox 2)
Homo sapiens, ChEA3 tissue library, liver

Content: genes co-expressed with the factor in samples of this tissue

Co-expressed genes (300):
EEF1A2, HMX3, FOXN1, AC016717.1, CTC-295J13.3, SH3GL2, BEGAIN, CEP55, HOXC11, SPMAP2, NYAP2, NKD2, FOLR1, TBX1, OR2Z1, SP9, HOXA11, TEX36, PASD1, WNT10B, SCML2P1, UNCX, RP1-258N20.3, KCNJ18, CCN5,
TRIP13, SPINK13, OR51B4, KIF26A, HNRNPA1P38, SPINK5, DLX4, KLHL35, OLR1, FTSJ1, TBC1D28, MYO1E, EIF1P4, AC138647.1, FAM81A, ART1, RP6-24A23.6, RNF182, HOXA10, HOXC13, SBK3, IRS4, SPDL1, CD55, AHRR,
PODXL2, CCT5, TMEM178B, ZNF860, IQGAP1, WHRN, GLP2R, LRP8, ALPI, CLPTM1L, SET, MFSD12, HOXC9, BACE2, RP11-810P12.1, HOXC10, CALHM3, FOXL2, HORMAD1, BCOR, HOXA13, MUC12, MYO10, CTD-2228K2.2, NPM1P9,
ANLN, CRTC3, NKX3-2, MN1, RPL7P3, KIAA1549, SMC1A, CCDC92B, PBK, FOXE1, RP11-622C24.1, IRX4, NUP160, IGFL1P1, DRGX, OR51M1, KRT80, CEP72, PKN3, SLC16A6, MCIDAS, HUWE1, FBXL16, SEL1L2, RP11-373E16.1,
ICE1, OR51B3P, PRC1, OR51C1, GIPC3, IPO7, OR51B2, CCT8, RP11-451F20.1, LRFN4, OR51B8P, EIF2S3, HCN2, CBY3, SLC7A5, ZIC2, CHML, PTDSS2, RPL12, LIMA1, CTD-2287O16.3, CCDC166, PLEKHG4, HMG20B, RPL7A,
PFKM, NPTX1, HOXB9, OR51B5, LLNLR-271C9.1, GART, NCAPD2, KCNQ2, CSE1L, NCR3LG1, HPDL, MCM2, DMRTA2, GBX2, TKT, NPM1, RACGAP1, CREG2, RIBC2, KIF20A, CIMAP1D, KCNJ12, KIF23, RFWD3, POLA1,
RPS2, CLTCL1, RRM1, TCAM1P, SRMS, RAN, AC090505.5, ODAD2, LY6K, DNAAF5, DUSP5P1, PABPC1, PNMA2, SLC6A7, SSRP1, HOXD3, GAL, GPSM2, PIWIL3, NCAPG2, LHX4, PLP2, SMS, SACK1D, HOXD8,
PPM1G, ZWILCH, OSBPL10, SIM2, GLCE, SAMD11, BZW2, AF277315.19, RPLP0, PRR11, CIZ1, NEK2, HOXD9, ECT2, NPHS1, RPL6, ARL14EPL, PIERCE2, LBX1, APOBEC3B, RAET1K, SLC6A6, CENPA, CHRM4, FOXL2NB,
TONSL, OBSCN, PPEF1, KTN1, EGFR, RNF212, ALPP, ARTN, RFC5, JPH3, RP11-305F5.2, AC234582.1, C5orf34, HNRNPR, PDHA1, HOXB7, SMIM45, RP11-472G23.3, NDC1, HOXB8, RPL35, UNG, ALPL, TPX2, DBF4B,
PPIA, DYNC2I2, NQO1, RARG, COL6A4P1, EPRS1, PAQR5, PIK3C2B, RP11-564D11.3, FZD10, CAD, RP11-429A20.2, NUAK1, PCNAP4, NETO2, TIMELESS, SKA3, TEAD1, SNRNP200, UBE2S, RAX, TXNRD1, KRTAP4-1, NIPA1, RANP1,
FOXM1, AC092570.1, MYOF, CELSR2, LPCAT1, RP11-311H10.7, ULBP1, RPSA, CDC6, RAB35, RP11-460N20.4, ABCA3, YBX1, TUBB4BP1, NSUN2, RBBP7, IMPDH1, POLA2, EEF2, GTF3C4, GNAL, CDCA2, NEUROG2, RP11-20I20.1, RP11-216L13.21,
KCNK15, UHRF1, KCNQ4, HOXC6, PIMREG, TNPO1, IPO9, PRICKLE3, OBSCN-AS1, HOXB6, SLCO3A1, SLC41A3, FOXF2, C2CD4C, SNRPA1, GPR156, RP11-360O19.1, PIEZO1, GATA2, CDK16, AC093106.4, PAX3, CITED1, SMC3, MMP17
